mmu-miR-181b-5p
Mus musculus, RegNetwork

Targets (1058):
1700066M21Rik, 4921524J17Rik, A130010J15Rik, Abca1, Abca12, Abi2, Ablim2, Acap2, Acer2, Acsl1, Acsm5, Actl6a, Acvr1c, Acvr2a, Adam11, Adam12, Adam22, Adamts1, Adamts19, Adamts5, Adamts6, Adamtsl1, Adarb1, Adcy1, Adgrb3,
Adgrl3, Adgrl4, Adm, Ado, Adrb3, Afap1, Aff1, Aff4, Afg3l2, Aftph, Agfg1, Agpat1, Ahnak, Aicda, Aifm3, Ak4, Akap6, Akirin1, Akirin2, Akt3, Alg13, Anapc16, Ank1, Ankfy1, Ankrd13c,
Ankrd44, Ankrd50, Ankrd52, Ap1ar, Ap1s2, Ap4e1, Apba1, Api5, Aplf, Aplp2, Apoh, Aqr, Arf3, Arf6, Arfgef2, Arhgef37, Arhgef7, Arih2, Arl5a, Armcx3, Arnt2, Arrb2, Arrdc3, Arrdc4, Arsj,
Ascc1, Asph, Atf2, Atg5, Atp11a, Atp11c, Atp1b1, Atp2a2, Atp2b1, Atp2b2, Atp5mc1, Atp6v1a, Atp8a1, Atp8b1, Atp8b2, Atxn1, B4galt1, Bach2, Baiap2, Baz2a, Baz2b, BC017612, Bcar3, Bcl2, Bcl2l1,
Bcl2l11, Bcl6b, Bcl9, Bclaf1, Bcr, Bend3, Bhlhe40, Birc6, Bptf, Braf, Brd1, Brwd1, Btbd1, Btbd3, Btc, Btla, C1qtnf7, C2cd5, C77370, Ca11, Ca2, Cabs1, Cacna1g, Cacna2d2, Cacnb2,
Calm1, Camk2g, Camta2, Capza1, Card11, Card6, Carm1, Cask, Casp3, Cbfa2t2, Cblb, Cbx4, Cbx5, Cbx7, Ccar1, Ccdc160, Ccdc25, Ccn1, Ccnj, Ccnk, Ccp110, Cd163, Cd244a, Cd2ap, Cd4,
Cd96, Cdc40, Cdc42bpa, Cdc50a, Cdh8, Cdk8, Cdkl2, Cdkn2aip, Cdo1, Cds2, Cdx2, Cdyl, Cecr2, Celf2, Cenpb, Cep41, Cggbp1, Chd9, Chga, Chst2, Clasp1, Clec2m, Clint1, Clmn, Clock,
Cluh, Cmpk2, Cnksr2, Cnksr3, Cnnm2, Cnot2, Cnot6l, Cnr1, Cntn4, Cntnap3, Col16a1, Col5a2, Col7a1, Cops2, Cops8, Cpd, Cpeb1, Cpne2, Creb1, Crebrf, Crebzf, Crybg3, Csnk1g1, Csnk1g3, Csnk2a2,
Cst6, Ctcf, Ctdspl, Cttnbp2nl, Ctxn3, Cul3, Cul5, Cxadr, Cxcr3, Cyb5b, Cyld, Cyp1b1, Cyp46a1, Cyp7a1, D430041D05Rik, D630045J12Rik, Dach1, Dazap2, Dcaf6, Dcbld2, Dclk1, Dclk3, Dcun1d1, Dcx, Ddit4,
Ddx3x, Defb20, Defb29, Dek, Dennd4c, Derl1, Dexi, Dgkb, Dhx57, Dio2, Dip2c, Dleu7, Dlg2, Dlgap2, Dmrtc2, Dmtn, Dmxl2, Dnaja4, Dnajb5, Dnajc13, Dnal1, Dock10, Dock4, Dock7, Dop1a,
Dpp10, Dpysl2, Dr1, Drd1, Drosha, Dtx4, Dusp10, Dync1li2, Dynll2, E2f5, E2f7, Edem1, Eed, Eeig1, Eepd1, Ehd4, Eif2s1, Eif2s2, Eif4a2, Elavl2, Elavl4, Elp4, En2, Entpd6, Entrep3,
Epc1, Epc2, Epgn, Epha2, Epha4, Epha7, Ephb3, Eps15, Eps8, Ereg, Erf, Ergic2, Errfi1, Esm1, Esr1, Etf1, Etnk1, Ets1, Etv6, Evx1, Eya1, Eya3, F830045P16Rik, Fam120c, Fam133b,
Fam3c, Fam53c, Fam81a, Fat3, Fbxl12os, Fbxl3, Fbxo11, Fbxo33, Fgf12, Fgf7, Fgfr2, Fgfr3, Fhip1a, Fhip1b, Fign, Fkbp1a, Flt1, Fmnl2, Fmr1, Fndc3a, Fndc3b, Fnip2, Fos, Foxb1, Foxk1,
Foxp1, Fryl, G3bp2, Gabra1, Galnt1, Galnt16, Galnt7, Gapvd1, Gas5, Gata6, Gatm, Gch1, Gda, Gdap1, Gdi1, Gdpd1, Gdpd2, Gfpt1, Ghsr, Gid4, Gigyf1, Glcci1, Gls, Gm5142, Gnao1,
Gnaq, Gng2, Golga1, Gpbp1, Gpc6, Gpcpd1, Gpd1l, Gpr22, Gpsm1, Grb10, Greb1l, Gria2, Grik2, Grk2, Grk6, Grm1, Grm5, Grm7, Gse1, Gskip, H13, H3f3a, Hand2, Hbs1l, Hck,
Hcn2, Heca, Hexim1, Hey2, Hgf, Hic2, Higd1a, Hipk1, Hk2, Hlf, Hmbs, Hmgb2, Hnrnpa0, Hook2, Hopx, Hoxa1, Hoxa11, Hprt1, Hs2st1, Hs6st2, Hsp90b1, Hspa5, Htr1a, Hycc2, Hyou1,
Id2, Idh1, Ifrd2, Igdcc3, Igf2bp2, Igf2bp3, Igsf11, Igsf9, Il1a, Il3, Il6, Il7, Ilf3, Ing5, Ino80, Ino80d, Inpp5a, Ipmk, Ipo5, Ipo8, Ippk, Iqsec2, Irf2bpl, Itga1, Itga3,
Itm2a, Itsn1, Jade2, Jarid2, Jcad, Jdp2, Kank1, Kat2b, Katnbl1, Kbtbd8, Kcna4, Kcnc2, Kcnh1, Kcnk10, Kcnma1, Kcnq5, Kcns2, Kif3b, Kitl, Klf15, Klf6, Klhl1, Klhl2, Klhl29, Klhl42,
Klhl5, Kmt2a, Kmt2b, Kmt2c, Kpna1, Kpnb1, L1cam, Larp4, Lats1, Lbr, Lclat1, Lcorl, Lemd3, Lgalsl, Lhx6, Lhx9, Lif, Limch1, Lin28a, Lin28b, Lin7a, Lin7c, Lmbrd2, Lmo1, Lmo3,
Lmx1a, Lonrf1, Lpp, Lrba, Lrch1, Lrig2, Lrp12, Lrp4, Lrrc32, Lrrc57, Lrrn1, Luzp1, Lyrm1, Lyrm4, Macir, Maea, Mamdc2, Man2a1, Manba, Map1a, Map1b, Map2k1, Map3k10, Map4k4, Mapk1,
Mapre2, Mapt, Marcks, Mark1, Mat2a, Mb21d2, Mbd5, Mblac2, Mbnl1, Mbnl2, Mboat1, Mboat2, Mcc, Mcl1, Mecp2, Med12l, Med26, Med8, Meikin, Mepe, Met, Metap1, Mettl24, Mex3a, Mex3b,
Mex3c, Mfng, Mfsd6, Mga, Mier3, Miga2, Mink1, Mip, Mix23, Mlf1, Mlxip, Mmp14, Mmrn1, Mogs, Mospd1, Mphosph6, Mrpl13, Msantd3, Msi2, Msmo1, Mtcl1, Mterf3, Mtf1, Mtf2, Mtmr12,
Mtpn, Mturn, Mxi1, Myb, Mybl1, Mybpc1, Mycbp2, Myh10, Naa50, Nacc2, Nav2, Nbea, Ncald, Ncbp1, Nck1, Ncoa2, Ndrg1, Ndrg2, Ndufaf2, Nedd4l, Negr1, Neo1, Nfat5, Nfatc1, Nfatc2ip,
Nfx1, Ngly1, Nhsl1, Nipal4, Nkain2, Nkap, Nlk, Nlrp4b, Nmnat2, Nmnat3, Nnt, Nol4, Nol8, Notch2, Nova1, Npcd, Npepps, Nptn, Nptxr, Nr1d2, Nr1h4, Nr2c2, Nr3c1, Nr6a1, Nrep,
Nrp2, Nrxn1, Nsmaf, Nufip2, Nwd1, Oca2, Ogt, Olfm1, Olfm3, Onecut2, Oog3, Osbpl3, Osbpl6, Osbpl8, Otud4, Otud7b, Pabir2, Pacs2, Pafah1b1, Pafah1b2, Pak4, Pak5, Pakap, Palb2, Pals1,
Pam, Papolg, Parpbp, Pawr, Pax9, Pbsn, Pbx1, Pcdha1, Pcdha10, Pcdha11, Pcdha12, Pcdha2, Pcdha3, Pcdha4, Pcdha5, Pcdha6, Pcdha7, Pcdha8, Pcdha9, Pcdhac1, Pcdhac2, Pcnp, Pdap1, Pde1c, Pdgfra,
Pdhx, Pdia6, Pdik1l, Pdk4, Pdxp, Peak1, Per2, Pfkfb3, Pgbd1, Pgm5, Phactr1, Phactr2, Phaf1, Phc3, Phf2, Phf20l1, Phf3, Phlda1, Phox2b, Phtf2, Pi4k2a, Pi4k2b, Pias3, Picalm, Pigo,
Pik3r3, Pitpnc1, Pknox2, Pla2g4a, Plcg1, Plcl2, Plekha3, Plekhh3, Plekhj1, Plekhm3, Plpp3, Plppr4, Plxdc2, Plxnc1, Pnisr, Pnma8a, Pnrc2, Podxl, Pom121, Pon1, Pon2, Ppfia1, Ppip5k2, Ppm1b, Ppm1k,
Ppp1r3c, Ppp3ca, Ppp3r1, Pramel25, Pramel39-ps, Prdm4, Prickle2, Prkaa1, Prkag2, Prkar2b, Prkcd, Prl6a1, Prlr, Prom2, Pros1, Proser1, Prox1, Prrc2c, Prrg3, Prtg, Psap, Psen2, Psmf1, Pspc1, Ptbp2,
Ptbp3, Pten, Ptgr3, Ptpn9, Qki, Qser1, Rab11a, Rab11fip2, Rab6b, Rab8b, Rabgef1, Rad21, Rad23b, Rai1, Rala, Ralgapb, Ran, Rap1b, Rapgef2, Rasa2, Rasl10a, Rasl10b, Rasl2-9, Rassf1, Rassf10,
Rassf8, Rbbp7, Rbm22, Rbm25, Rbm26, Rbm27, Rbm47, Rbpj, Reck, Reps2, Resf1, Rex2, Rfk, Rfx3, Rgma, Rgs14, Rhebl1, Rhoh, Rimklb, Rin2, Rlf, Rlim, Rmnd5a, Rnase6, Rnase9,
Rnf145, Rnf150, Rnf169, Rnf34, Rnf6, Rnmt, Robo2, Rorb, Rps6ka6, Rps6kb1, Rragc, Rsbn1, Rsf1, Rspo2, Rsrp1, Rtcb, Rubcn, Runx1, S1pr1, Sall4, Samsn1, Samtor, Sbno1, Scai, Scamp2,
Scgb3a2, Schip1, Scoc, Sec11a, Sec24a, Sec24c, Sec31b, Sel1l, Selenof, Selenoi, Sema4c, Sema4g, Sema6a, Sema6d, Senp1, Senp2, Septin11, Septin3, Septin8, Sertad2, Setd5, Sfmbt1, Sfxn5, Sgpp1, Shoc2,
Sik3, Sim1, Sin3b, Sipa1l2, Sirt1, Six2, Six4, Slc19a2, Slc24a3, Slc24a5, Slc25a25, Slc25a32, Slc25a36, Slc25a37, Slc25a53, Slc2a3, Slc30a1, Slc30a7, Slc35d3, Slc35f3, Slc38a2, Slc45a2, Slc4a8, Slc8a1, Slc9a6,
Slf2, Slitrk1, Slitrk2, Slmap, Smad7, Smg7, Snai2, Snn, Snrpa1, Snx25, Sos1, Sowaha, Sox5, Sox6, Sp1, Spag9, Spata16, Spata4, Spata9, Spdl1, Specc1l, Spire1, Spry4, Spty2d1, Srpk2,
Srsf7, Ss18l1, Ssx2ip, St8sia3, St8sia4, Stag1, Stc1, Stim2, Stxbp6, Syncrip, Syne1, Syngr2, Synpr, Syt3, Tab3, Tada1, Taf2, Taf9b, Tanc2, Taok1, Tardbp, Tbc1d1, Tbc1d4, Tbk1, Tbl1x,
Tbl1xr1, Tbpl1, Tcerg1, Tcf7l2, Tchhl1, Tcim, Tent4b, Tgfbi, Tgfbr1, Tgfbr3, Tgif2, Thbs4, Thoc2, Thrb, Timd4, Timm17b, Timp3, Tlr4, Tm6sf1, Tm9sf3, Tm9sf4, Tmed4, Tmed8, Tmem116, Tmem127,
Tmem14a, Tmem151b, Tmem165, Tmem167b, Tmem168, Tmem178b, Tmem62, Tmem71, Tmem87b, Tmem94, Tmem9b, Tnf, Tnfaip1, Tnfrsf11b, Tnfsf11, Tnik, Tnrc6b, Togaram1, Tom1l1, Tomm70a, Tox, Trak1, Trim2, Trim3, Trim44,
Trim71, Trpa1, Trpm3, Tsc22d2, Tsga10, Tsn, Tspan13, Ttbk1, Ttc39b, Ttk, Tubg1, Tulp4, Txndc12, Ube2h, Ube2l3, Ube2n, Ube3c, Ube3d, Ubl3, Ubn2, Ubp1, Ubtf, Ugt8a, Ulk3, Unc5a,
Usp33, Usp42, Uty, Vcan, Vldlr, Vps50, Vrk3, Vsx1, Vwc2, Wapl, Wasl, Wdr20, Wdr37, Wdr82, Wfdc13, Whamm, Wnk1, Wnt9a, Wtap, Xiap, Xk, Xpo7, Yipf6, Yod1, Ythdc2,
Ythdf2, Ythdf3, Ywhag, Yy1, Zbtb24, Zbtb34, Zbtb4, Zbtb41, Zbtb43, Zbtb7a, Zc3h11a, Zc3h6, Zc3h7a, Zcchc2, Zdhhc17, Zdhhc21, Zdhhc3, Zdhhc6, Zdhhc7, Zeb2, Zfand6, Zfc3h1, Zfhx3, Zfhx4, Zfp14,
Zfp207, Zfp280d, Zfp286, Zfp36l1, Zfp36l2, Zfp449, Zfp568, Zfp600, Zfp607b, Zfp618, Zfp619, Zfp622, Zfp664, Zfp697, Zfp704, Zfp800, Zfp820, Zfp872, Zfp90, Zfp933, Zfp941, Zfp942, Zfp975, Zfp976, Zfp979,
Zfp980, Zfp982, Zic2, Zic3, Zmynd11, Zscan12, Zxdb, Zzz3
